Organism: Rattus norvegicus
Source: Gene Ontology annotations
Aspect: biological process
Evidence codes: ISO sequence orthology; ISS sequence or structural similarity

Genes annotated directly (2):
- Gdf15 (growth differentiation factor 15): involved in, ISS; ISO
- Gnas (GNAS complex locus): involved in, ISO

Genes annotated directly: acts upstream of or within, ISO (14):
- Bbs2 (Bardet-Biedl syndrome 2)
- Ankrd26 (ankyrin repeat domain 26)
- Stc2 (stanniocalcin 2)
- Alms1 (ALMS1, centrosome and basal body associated protein)
- Adrb3 (adrenoceptor beta 3)
- Fxn (frataxin)
- Rai1 (retinoic acid induced 1)
- Socs2 (suppressor of cytokine signaling 2)
- Adrb2 (adrenoceptor beta 2)
- Lgmn (legumain)
- Plac8 (placenta associated 8)
- Adrb1 (adrenoceptor beta 1)
- Atxn2 (ataxin 2)
- Ptch1 (patched 1)

GO term: negative regulation of multicellular organism growth
Any process that stops, prevents, or reduces the frequency, rate or extent of growth of an organism to reach its usual body size.
Identifier: GO:0040015
Synonyms: negative regulation of body growth; negative regulation of body size
Parent terms: is a regulation of multicellular organism growth; is a negative regulation of developmental growth; is a negative regulation of multicellular organismal process
Regulates: negatively regulates multicellular organism growth
